InterPro Predicted Protein Domain Annotations
Organism: Homo sapiens
Source: Harmonizome
Protein domains predicted for gene products based on sequence similarity to known domain signatures

Ribosomal protein L39e, conserved site: RPL39, RPL39L
Membrane-associated guanylate kinase, WW and PDZ domain-containing protein 2: MAGI2
Prefoldin subunit 2: PFDN2
Macrophage-capping protein: CAPG
Saccharopine dehydrogenase / Homospermidine synthase: AASS, SCCPDH
Pleckstrin homology domain-containing family O member 1: PLEKHO1
Exocyst complex subunit Sec15-like: EXOC6, EXOC6B
Ribosomal protein L3, conserved site: MRPL3, RPL3, RPL3L
Inner nuclear membrane protein MAN1: LEMD2, LEMD3
Leucine-rich repeat-containing protein 8, N-terminal: LRRC8A, LRRC8B, LRRC8C, LRRC8D, LRRC8E
DNA methylase, N-6 adenine-specific, eukaryotic: EEF1AKMT1, ZCCHC4
Nucleolar 27S pre-rRNA processing, Urb2/Npa2, C-terminal: URB2
Schlafen family member 5: SLFN5
Arginine/serine-rich protein 1: RSRP1
Succinate dehydrogenase/fumarate reductase, flavoprotein subunit: SDHA
E3 ubiquitin-protein ligase Arkadia, N-terminal: ARK2N, RNF111
Potassium channel, voltage dependent, Kv1.4: KCNA4
dUTPase-like: DUT
Retinal protein C2orf71: PCARE
Cactin, C-terminal: CACTIN, SF3A2
Interleukin-6: IL6
Adenomatous polyposis coli protein, 15 residue repeat: APC
Leukocyte-specific transcript 1, LST-1: LST1
Sorting nexin-7: SNX7
EDG-6 sphingosine 1-phosphate receptor: S1PR4
Cysteine/histidine-rich domain: CHORDC1, ITGB1BP2
Alpha-D-phosphohexomutase superfamily: PGM1, PGM2, PGM5
cAMP-responsive element-binding protein 3-like protein 1: CREB3L1
Aspartate/ornithine carbamoyltransferase, carbamoyl-P binding: CAD, OTC
Nuclear receptor repeat: NR0B1
